# glycerophospholipid phospholipase A1 activity

Organism: Drosophila melanogaster
Source: Gene Ontology annotations
Aspect: molecular function
Evidence codes: IEA electronic annotation; ISS sequence or structural similarity

Catalysis of the reaction: a 1,2-diacyl-sn-glycero-3-phospholipid + H2O = a 2-acyl-sn-glycero-3-phospholipid + a fatty acid + H+. Note that the substrate has a diacyl group attached to the glycerol group.

Genes annotated directly (1):
- PAPLA1 (Phosphatidic Acid Phospholipase A1): enables, IEA; ISS

Identifier: GO:0008970
Parent terms: is a A1-type glycerophospholipase activity
